microRNA set: methylglyoxal synthase activity (GO:0008929)
Species: Homo sapiens
Database: miEAA, GO Annotations indirect mature

microRNAs (66):
- hsa-miR-578
- hsa-miR-7150
- hsa-miR-6878-5p
- hsa-miR-6727-3p
- hsa-miR-30c-1-3p
- hsa-miR-383-3p
- hsa-miR-6089
- hsa-miR-6735-5p
- hsa-miR-10a-5p
- hsa-miR-5008-5p
- hsa-miR-4722-3p
- hsa-miR-125a-5p
- hsa-miR-1255a
- hsa-miR-1976
- hsa-miR-2116-5p
- hsa-miR-649
- hsa-miR-6755-5p
- hsa-miR-5004-3p
- hsa-miR-6744-5p
- hsa-miR-4533
- hsa-miR-320b
- hsa-miR-1207-5p
- hsa-miR-3616-3p
- hsa-miR-30c-2-3p
- hsa-miR-6731-5p
- hsa-miR-6788-5p
- hsa-miR-4468
- hsa-miR-564
- hsa-miR-331-3p
- hsa-miR-7843-5p
- hsa-miR-615-3p
- hsa-miR-6876-5p
- hsa-miR-873-5p
- hsa-miR-15a-5p
- hsa-miR-593-5p
- hsa-miR-140-3p
- hsa-miR-582-5p
- hsa-miR-1266-3p
- hsa-miR-193b-3p
- hsa-miR-4736
- hsa-miR-3202
- hsa-miR-6879-5p
- hsa-miR-26b-3p
- hsa-miR-6747-3p
- hsa-miR-7515
- hsa-miR-30a-5p
- hsa-miR-8085
- hsa-miR-320a-3p
- hsa-miR-483-3p
- hsa-miR-4717-5p
- hsa-miR-432-3p
- hsa-miR-1255b-5p
- hsa-miR-6871-5p
- hsa-miR-4436b-3p
- hsa-miR-16-5p
- hsa-miR-4719
- hsa-miR-3622a-5p
- hsa-miR-195-5p
- hsa-miR-767-5p
- hsa-miR-22-5p
- hsa-miR-4677-5p
- hsa-miR-4632-5p
- hsa-miR-4763-3p
- hsa-miR-4476
- hsa-miR-7153-3p
- hsa-miR-6081
